Organism: Mus musculus (genes given as human orthologs)
Source: ChEA3, literature ChIP-seq library
Content: genes bound by the factor in one published ChIP-seq study

Putative targets (3272):
AAAS AAK1 AAMP AARS1 AARSD1 AASDHPPT AATF ABCB8 ABCC10 ABCC5 ABCE1 ABCF2 ABHD11 ABHD4 ABI1 ABI2 ABL2 ABRAXAS1 ACADM ACAP3 ACAT1 ACBD4 ACBD6 ACER1 ACIN1
ACLY ACO2 ACOT13 ACP1 ACP6 ACRBP ACSL5 ACTB ACTG1 ACTL6A ACTN3 ACTR1B ACTR3B ACTR6 ACTRT3 ACVR2B ACY1 ACYP2 ADAM17 ADAM23 ADAMTS1 ADAT1 ADCY8 ADGRB1 ADH5
ADHFE1 ADI1 ADIPOR2 ADK ADPGK ADPRS ADRM1 ADSS2 AEN AFAP1 AFF4 AFG2A AFG3L1P AFMID AFTPH AGBL5 AGFG1 AGK AGO3 AGPAT2 AGPAT4 AGPAT5 AGRP AHCTF1 AHCY
AHI1 AHSA1 AIMP1 AIMP2 AJUBA AK1 AK2 AKAP1 AKAP10 AKAP12 AKAP8 AKAP8L AKT1S1 ALAD ALDH18A1 ALDH3B1 ALDOA ALG1 ALG13 ALG2 ALG3 ALG5 ALG8 ALG9 ALKBH2
ALKBH4 ALKBH5 ALMS1 ALS2 ALYREF AMD1 AMD1P2 AMPD2 ANAPC1 ANAPC10 ANAPC11 ANAPC13 ANAPC5 ANGPTL4 ANGPTL6 ANKFY1 ANKMY2 ANKRD10 ANKRD12 ANKRD13A ANKRD13B ANKRD17 ANKRD27 ANKRD28 ANKRD40
ANKRD42 ANKRD49 ANKS1A ANLN ANO6 ANP32A ANP32B ANP32E ANTXR1 AP4M1 AP4S1 APBA3 APBB3 APEX1 APOA2 APOBR APOC1 APOE APOM APPL1 AQP3 ARAF ARF1 ARF3 ARF6
ARFIP2 ARFRP1 ARHGAP1 ARHGAP11A ARHGAP35 ARHGDIA ARHGDIG ARHGEF4 ARID1A ARIH1 ARL5B ARL6IP1 ARL6IP6 ARMC5 ARNT ARPC4 ARPC5L ARRDC5 ARV1 ASH2L ASNS ASRGL1 ASS1 ASXL1 ASXL2
ATAD1 ATAD2 ATAD3A ATAD5 ATCAY ATE1 ATF1 ATF2 ATF3 ATF4 ATF5 ATF6B ATF7 ATF7IP ATG16L1 ATIC ATM ATOX1 ATP13A1 ATP2A2 ATP5F1A ATP5F1B ATP5F1C ATP5F1E ATP5IF1
ATP5MC1 ATP5MC2 ATP5MC3 ATP5MF ATP5MG ATP5MK ATP5PB ATP5PO ATP6AP1 ATP6V0B ATP6V0D1 ATP6V0E1 ATP6V1A ATP6V1D ATP6V1F ATP6V1G2 ATRNL1 ATRX ATXN2 ATXN2L ATXN3 ATXN7L2 AUP1 AURKA AURKB
AVPI1 B3GALT4 B3GALT6 B3GNT2 B3GNT7 B4GALNT4 B4GALT1 B4GALT3 B9D1 BABAM2 BAG2 BAG4 BAG6 BAMBI BANF1 BANP BARD1 BARHL2 BASP1 BAX BAZ1B BBC3 BBS5 BCAP29 BCAS2
BCAT1 BCCIP BCDIN3D BCKDHA BCKDK BCL11A BCL11B BCL2L11 BCL6B BCL7A BCL7B BCLAF1 BCS1L BDP1 BET1L BEX3 BFAR BHLHE40 BHLHE41 BID BIRC2 BIRC3 BIVM BLCAP BLM
BLMH BLOC1S6 BLZF1 BMP4 BMP7 BMS1 BNIP1 BOK BOLA1 BOLA2 BOP1 BPNT1 BRCA1 BRCA2 BRD2 BRD7 BRD8 BRIX1 BRSK1 BRWD1 BST2 BTBD10 BTBD9 BTF3 BTF3L4
BTK BUB1 BUB1B BUD13 BUD23 BUD31 BYSL BZW1 BZW2 C12orf57 C14orf39 C1QBP C2CD2L CAB39 CACNB1 CACYBP CAD CALCA CALM3 CALR CALR3 CALU CAMK2G CAMTA2 CANX
CAPNS1 CAPRIN1 CAPZA1 CARF CASP2 CASP7 CATSPER2 CBLL1 CBLN1 CBR1 CBX1 CBX3 CBX5 CBX7 CC2D1B CCAR1 CCDC106 CCDC116 CCDC124 CCDC125 CCDC126 CCDC134 CCDC25 CCDC32 CCDC38
CCDC40 CCDC47 CCDC59 CCDC86 CCDC88C CCDC90B CCDC93 CCN1 CCNA2 CCNB1 CCNC CCND1 CCND2 CCND3 CCNE1 CCNE2 CCNF CCNL1 CCNL2 CCNT1 CCNT2 CCT2 CCT3 CCT4 CCT5
CCT6A CCT7 CCT8 CD24 CD2BP2 CD37 CD63 CD68 CDC123 CDC14A CDC14B CDC20 CDC23 CDC25A CDC26 CDC37 CDC37L1 CDC42SE1 CDC6 CDCA2 CDCA3 CDCA4 CDCA5 CDCA7 CDCA7L
CDCA8 CDH1 CDIPT CDK11B CDK12 CDK16 CDK18 CDK19 CDK2AP1 CDK2AP2 CDK4 CDK5R1 CDK5RAP1 CDK5RAP2 CDK5RAP3 CDK8 CDKAL1 CDKL3 CDKN1A CDKN1C CDNF CDS2 CDT1 CDV3 CEBPA
CEBPZ CELSR3 CENPA CENPL CENPO CENPP CENPT CEP120 CEP57 CEP63 CEP68 CEP85 CEP89 CEP95 CETN3 CFI CFL1 CFLAR CGGBP1 CGRRF1 CHCHD1 CHCHD2 CHCHD3 CHCHD4 CHCHD5
CHD1L CHEK1 CHEK2 CHERP CHFR CHMP1B CHMP5 CHORDC1 CHRNB2 CHST2 CHST8 CIDEB CIDEC CIRBP CITED2 CKB CKS1B CKS2 CLCN3 CLCN6 CLCN7 CLDN11 CLEC11A CLIC4 CLK1
CLK2 CLK3 CLK4 CLN3 CLN8 CLNS1A CLOCK CLPP CLPTM1L CLTA CLTC CMPK1 CNBP CNIH1 CNIH4 CNN3 CNNM1 CNNM4 CNOT2 CNOT3 CNOT4 CNOT6 CNOT6L CNOT8 CNOT9
CNPY2 CNPY3 COA4 COBL COG4 COIL COL27A1 COMMD1 COMTD1 COP1 COPE COPS2 COPS3 COPS6 COPS7A COPS7B COPS8 COQ10B COQ2 COQ3 COQ4 COQ5 COQ8A COQ9 CORO7
COX10 COX11 COX17 COX18 COX4I1 COX5A COX5B COX6B1 COX6C COX7B COX7C COX8A COX8BP COXFA4L2 CPEB4 CPN1 CPNE8 CPSF1 CPSF2 CPSF3 CPSF4 CPXM1 CRADD CRB3 CREB1
CREB3L2 CREBZF CREG1 CRIP2 CRISPLD2 CRLF3 CRLS1 CRTC1 CRYZL1 CSDE1 CSE1L CSNK1A1 CSNK1D CSNK1G2 CSNK2A1 CSPG5 CST3 CSTF1 CSTF2 CSTF3 CTBP1 CTBP2 CTCF CTDNEP1 CTDSPL2
CTNNB1 CTNS CTPS1 CTSD CTSL CTU1 CUEDC2 CUL5 CWC25 CWC27 CWF19L1 CWF19L2 CXCR4 CXXC1 CXXC5 CYB561A3 CYB5B CYB5D2 CYB5R1 CYP20A1 CYP27B1 DAB1 DACT2 DAD1 DAG1
DALRD3 DARS1 DARS2 DAXX DAZAP1 DBP DBR1 DBT DCAF11 DCAF12 DCAF13 DCAF7 DCAF8 DCK DCLRE1A DCLRE1B DCLRE1C DCP1A DCP1B DCPS DCTD DCTN4 DCTN5 DCUN1D1 DCUN1D4
DCUN1D5 DDAH1 DDB1 DDI2 DDIT3 DDX11 DDX17 DDX18 DDX19A DDX19B DDX20 DDX21 DDX23 DDX25 DDX27 DDX31 DDX39A DDX3X DDX41 DDX42 DDX49 DDX5 DDX50 DDX51 DDX54
DDX55 DDX56 DEDD DEGS1 DEK DENR DEPTOR DERL2 DET1 DGAT2 DGCR8 DGKA DGKE DGKQ DHCR24 DHDDS DHODH DHPS DHRS13 DHRS7B DHX15 DHX29 DHX30 DHX33 DHX35
DHX37 DHX38 DHX40 DHX8 DHX9 DIDO1 DIO3 DIS3 DIS3L2 DKC1 DLG1 DLL1 DLX3 DMRT2 DMTN DNAJA1 DNAJA2 DNAJA3 DNAJB1 DNAJB4 DNAJB6 DNAJB9 DNAJC11 DNAJC14 DNAJC2
DNAJC5 DNAJC7 DNTTIP2 DOHH DOK2 DOLK DOT1L DPAGT1 DPH1 DPH2 DPH3 DPH5 DPH6 DPH7 DPM2 DPP3 DPP7 DPPA5 DPY19L3 DR1 DRC8 DRC9 DRG1 DROSHA DSCR8
DSN1 DSTN DTD1 DTL DTWD1 DTYMK DUS1L DUS2 DUS3L DUS4L DUSP12 DUSP18 DUSP4 DUSP6 DUSP7 DUSP9 DUT DVL2 DYNC1I2 DYNC2H1 DYNC2I2 DYRK1B DYRK2 DYRK3 E2F1
E2F3 E2F8 EAF1 EAF2 EARS2 EBF3 EBNA1BP2 ECI1 ECT2 EDA2R EDF1 EED EEF1A1 EEF1B2 EEF1D EEF1E1 EEF2 EEF2K EFL1 EFTUD2 EGLN2 EHD1 EHMT2 EIF1 EIF1AY
EIF2A EIF2B1 EIF2B4 EIF2B5 EIF2S1 EIF2S2 EIF3A EIF3B EIF3C EIF3D EIF3E EIF3F EIF3H EIF3J EIF3K EIF3L EIF3M EIF4A1 EIF4A2 EIF4B EIF4E2 EIF4EBP1 EIF4ENIF1 EIF4G1 EIF4G2
EIF5 EIF5A EIF5B EIF6 ELAC2 ELAVL2 ELAVL3 ELF3 ELK4 ELL ELOB ELOC ELOVL6 ELP1 ELP6 EMB EMC4 EMC6 EMG1 EMP3 ENAH ENC1 ENO1 ENO3 ENOPH1
ENSA ENTPD4 ENY2 EP300 EP400 EPB41L4A EPB41L5 EPC1 EPRS1 EPS15L1 ERCC5 ERCC8 ERGIC1 ERGIC2 ERH ERI1 ERP29 ESCO2 ESF1 ESRP1 ESRP2 ESRRA ETF1 ETFB ETFRF1
ETV1 ETV2 ETV4 ETV5 ETV6 EVC EVC2 EWSR1 EXO1 EXOSC1 EXOSC10 EXOSC2 EXOSC5 EXOSC7 EXOSC8 EXT1 EXTL2 EZH2 EZR F2RL1 F3 FAAH FABP3 FABP5 FADS2
FAF1 FAHD1 FAM117B FAM120C FAM187B FAM234A FANCC FANCI FANCL FANCM FARP2 FARSA FASN FASTKD2 FASTKD3 FASTKD4 FASTKD5 FAU FBL FBXL12 FBXL14 FBXL19 FBXL22 FBXL3 FBXL5
FBXO15 FBXO27 FBXO31 FBXO42 FBXO5 FBXO8 FBXW2 FBXW9 FEM1A FEM1B FEM1C FEN1 FERMT2 FEV FEZF2 FGFR1 FGFR1OP2 FIGN FIGNL1 FIP1L1 FIZ1 FKBP10 FKBP11 FKBP1A FKBP3
FKBP4 FKBP8 FLCN FLRT3 FN1 FNBP4 FNTB FOS FOSB FOSL2 FOXA1 FOXC2 FOXH1 FOXJ3 FOXN2 FOXN3 FOXO3 FOXP4 FOXRED1 FOXRED2 FPGS FRAT1 FTH1 FTSJ3 FUBP1
FUS FUT9 FUZ FXR2 FXYD6 FYRD1 FZD5 FZD6 FZD7 G3BP1 G3BP2 G6PC3 GAA GABARAP GABARAPL1 GABPA GABPB1 GABPB2 GABRA5 GABRG3 GADD45B GALK1 GALK2 GALNT11 GALNT4
GAPDH GAR1 GARS1 GART GAS2L1 GATA2 GATA6 GATAD2A GATB GCK GCLM GCNT2 GCOM1 GCSH GDF15 GDF3 GDF6 GDF9 GDI2 GDPD3 GEMIN4 GEMIN5 GEMIN6 GEMIN7 GET1
GET3 GFI1 GFM2 GFOD1 GFPT1 GFUS GGA2 GGNBP2 GIN1 GINS4 GIT1 GIT2 GJA1 GJB3 GJB5 GLA GLB1 GLDC GLE1 GLI1 GLMN GLOD4 GLRX5 GLS2 GLT1D1
GLUL GMEB2 GMFB GMNN GMPR2 GNA13 GNAI3 GNAS GNG5 GNL2 GNL3 GNL3L GNPAT GNPNAT1 GOLGA3 GOLT1B GORASP2 GOT1 GOT2 GPANK1 GPAT4 GPATCH4 GPBP1 GPBP1L1 GPN1
GPN2 GPN3 GPR180 GPR19 GPRC5C GPT2 GPX1 GRB10 GRHL2 GRIK5 GRIN1 GRK4 GRK6 GRWD1 GSE1 GSG1 GSK3A GSK3B GSPT1 GSR GSTA4 GSTCD GSTO1 GSTP1 GSTT2
GSX1 GTF2A1 GTF2E1 GTF2E2 GTF2F1 GTF2H1 GTF2I GTF2IRD2 GTF3A GTF3C2 GTF3C4 GTF3C5 GTPBP10 GTPBP2 GTPBP3 GTPBP4 GTPBP6 GUF1 GUK1 GZF1 H1-3 H1-5 H2AC12 H2AC13 H2AC15
H2AC20 H2AC21 H2AC25 H2AC4 H2AC6 H2AJ H2AX H2AZ1 H2BC12 H2BC13 H2BC14 H2BC15 H2BC21 H2BC27P H2BC3 H2BC4 H2BP2 H3-3A H3-3B H3C10 H3C11 H3C2 H3C3 H3C4 H3C6
H3C8 H4C1 H4C11 H4C14 H4C16 H4C6 H4C8 HABP4 HACD2 HADHB HAGH HAP1 HAS2 HAS3 HAT1 HAUS1 HAUS2 HAX1 HBP1 HBS1L HCFC1 HCFC1R1 HCN3 HDDC2 HDGF
HDHD2 HDLBP HEATR1 HEATR3 HEATR5A HECTD3 HELLS HELT HELZ HEMK2 HERC2 HERC4 HERPUD1 HES1 HEXIM1 HEY2 HIBADH HIBCH HIC2 HIF1A HIF3A HIGD2A HINT1 HIRIP3 HK2
HM13 HMG20A HMGA1 HMGB1 HMGN5 HMMR HMX1 HNRNPA1 HNRNPA2B1 HNRNPA3 HNRNPAB HNRNPC HNRNPD HNRNPDL HNRNPF HNRNPH1 HNRNPH2 HNRNPL HNRNPR HNRNPU HNRNPUL1 HOOK2 HOXC11 HOXD12 HPDL
HS6ST1 HSD17B11 HSD17B12 HSD17B14 HSD17B7 HSF1 HSP90AA1 HSP90AB1 HSP90B1 HSPA4 HSPA5 HSPA8 HSPA9 HSPB1 HSPBAP1 HSPD1 HSPE1 HTATSF1 HUNK HUS1 HUWE1 HYOU1 IARS1 IARS2 ICAM1
ICAM4 ICAM5 ID2 ID3 IDH3A IDH3B IDH3G IDUA IER2 IFITM2 IFITM3 IFNAR2 IFRD1 IFRD2 IFT140 IFT38 IFT52 IFT80 IGBP1 IGF1R IGF2BP1 IGF2BP3 IGFBP2 IGSF8 IKZF2
IL23A IL9R ILF2 ILF3 IMMP2L IMMT IMP3 IMP4 IMPA2 IMPACT IMPDH1 IMPDH2 INCENP ING3 ING4 ING5 INO80 INO80B INO80E INSIG1 INSL3 INSRR INTS2 INTS6 INTS7
IP6K1 IPO13 IPO4 IPO7 IPO9 IPPK IQCE IQCK IRAG2 IRAK1BP1 ISCU ISG20L2 ISL2 ISY1 ISYNA1 ITFG2 ITGA6 ITIH1 ITPA ITPR1 ITPR3 IVNS1ABP JADE2 JAG1 JAGN1
JARID2 JMJD4 JMJD6 JPH4 JPT2 JTB JUN JUNB KANK3 KARS1 KAT14 KAT7 KAT8 KBTBD3 KBTBD8 KCMF1 KCNA7 KCNJ3 KCNK1 KCNK5 KCNN2 KCTD13 KCTD15 KCTD20 KCTD5
KCTD7 KCTD9 KDM1A KDM2B KDM3A KDM4B KDM5B KDM5C KDM6B KDM8 KDSR KEAP1 KIF11 KIF13A KIF15 KIF18A KIF20A KIF23 KIT KLF10 KLF11 KLF15 KLF16 KLF2 KLF4
KLF5 KLF7 KLF9 KLHDC4 KLHL20 KMT2B KMT5A KMT5B KNL1 KNTC1 KPNA1 KPNA2 KPNA3 KPNA4 KPNA6 KPNB1 KRABD3 KRCC1 KRR1 KRTCAP2 KRTCAP3 KTI12 L3MBTL2 LACTB2 LAMC1
LAMTOR2 LAMTOR3 LAP3 LAPTM4A LAPTM4B LARP1B LARP4B LARS1 LARS2 LAS1L LASP1 LCK LCN2 LDB1 LDHA LDHB LDLR LEF1 LEFTY2 LEMD1 LEPROTL1 LETM2 LHX5 LIAS LIG3
LIMD1 LIN28A LIN28B LIN52 LIN7C LMAN1 LMAN2 LMBR1 LMBRD2 LMF1 LMNB1 LMX1A LNX2 LONP1 LPAR2 LPCAT1 LPXN LRP8 LRRC10 LRRC2 LRRC24 LRRC25 LRRC28 LRRC34 LRRC3B
LRRC40 LRRC46 LRRC59 LRRC8D LRRTM1 LRSAM1 LSG1 LSM1 LSM12 LSM2 LSM3 LSM4 LSM5 LSM6 LSM7 LSR LTB4R2 LTBP3 LTC4S LTV1 LUC7L LUC7L2 LUZP1 LY6E LYAR
LYPLAL1 LYRM4 LYRM7 LZTR1 LZTS2 MACO1 MAD2L1BP MAD2L2 MAF1 MAFG MAFK MAGI1 MAGIX MAGOH MAK16 MAN1A2 MAN1B1 MANBA MANF MAOA MAP1LC3B MAP2K1 MAP2K3 MAP2K5 MAP2K7
MAP3K1 MAP3K7 MAP4K1 MAPK11 MAPK3 MAPK7 MARCKS MARS1 MARS2 MAT2A MAT2B MATR3 MAX MBD3 MBD6 MBNL3 MBOAT7 MBTPS2 MCCC2 MCEE MCFD2 MCL1 MCM10 MCM2 MCM3
MCM3AP MCM4 MCM5 MCM6 MCM7 MCM8 MCPH1 MCTS2 MDC1 MDH1B MDK MECR MED1 MED11 MED18 MED20 MED21 MED25 MED28 MED31 MED4 MED7 MEF2D MEPCE MESD
METTL1 METTL16 METTL17 METTL3 METTL4 METTL5 METTL8 METTL9 MEX3C MEX3D MFAP3 MFAP3L MFSD11 MFSD2A MGA MGAT1 MGRN1 MGST3 MIA2 MIB2 MICAL1 MID1IP1 MIDN MIEF2 MIF
MIF4GD MINK1 MITD1 MIX23 MKRN1 MLH1 MLLT1 MLLT10 MLLT11 MLLT6 MMAA MMACHC MMEL1 MMP28 MNT MOAP1 MOB1A MOB1B MOB4 MOG MOGS MON2 MORC3 MORF4L1 MOSPD3
MPDU1 MPHOSPH10 MPZL1 MPZL2 MRC2 MRE11 MREG MRM1 MRM3 MRPL1 MRPL10 MRPL11 MRPL12 MRPL13 MRPL15 MRPL16 MRPL17 MRPL18 MRPL2 MRPL20 MRPL22 MRPL23 MRPL24 MRPL30 MRPL33
MRPL36 MRPL4 MRPL43 MRPL45 MRPL47 MRPL48 MRPL50 MRPL51 MRPL52 MRPL54 MRPL55 MRPL57 MRPL9 MRPS10 MRPS11 MRPS14 MRPS15 MRPS18A MRPS18B MRPS25 MRPS27 MRPS28 MRPS31 MRPS33 MRPS34
MRPS35 MRPS5 MRPS9 MRRF MRTO4 MSH3 MSH4 MSH6 MSI2 MSRA MSX1 MT1A MT2A MT3 MTA1 MTBP MTCH2 MTDH MTF2 MTFR1 MTG1 MTG2 MTHFD1 MTHFD1L MTHFD2
MTHFR MTHFSD MTIF2 MTMR4 MTNR1A MTO1 MTOR MTPAP MTPN MTREX MTRR MTSS1 MTX1 MUS81 MUTYH MXD3 MYB MYBBP1A MYBL2 MYCBP MYCN MYEF2 MYG1 MYL11 MYL6B
MYNN MYO1G MYO5A MYO5C MYO9B NAA10 NAA15 NAA50 NAB2 NABP1 NABP2 NACA NACC1 NADK NAGPA NAMPT NANP NANS NAP1L1 NARS1 NASP NAT10 NBN NBR1 NCAPD2
NCAPD3 NCAPH NCAPH2 NCBP2 NCDN NCKAP1 NCLN NCOA4 NCOA5 NCOR1 NDC1 NDOR1 NDUFA3 NDUFA7 NDUFA9 NDUFAB1 NDUFB4 NDUFB5 NDUFC1 NDUFS1 NDUFS3 NDUFS6 NDUFS7 NDUFS8 NDUFV1
NECAP1 NEDD4 NEDD8 NEFH NEIL2 NEK1 NEK2 NEK4 NEK6 NEK8 NEMF NEURL1 NEURL2 NF2 NFATC3 NFATC4 NFE2L1 NFE2L2 NFS1 NFX1 NFXL1 NFYA NFYB NGDN NGRN
NHLRC1 NHLRC2 NHP2 NID2 NIF3L1 NIFK NIP7 NIPA2 NIPSNAP2 NIPSNAP3A NISCH NIT1 NKRF NLE1 NLN NLRP10 NMB NMD3 NME1 NME2 NME4 NME6 NMNAT3 NMRAL1 NMT2
NOB1 NOC3L NOC4L NOCT NOL11 NOL12 NOL6 NOL8 NOL9 NOLC1 NOMO1 NOP10 NOP14 NOP2 NOP56 NPAT NPHP1 NPM1 NPR3 NPTN NPTX1 NQO1 NR0B2 NR1D1 NR4A2
NR6A1 NRAP NRAS NRBF2 NRF1 NRP2 NSD3 NSMCE3 NSUN2 NSUN4 NSUN6 NT5C NT5C3A NT5DC2 NT5M NTHL1 NUB1 NUBP1 NUBP2 NUCKS1 NUCLEOLIN NUDC NUDCD1 NUDCD2 NUDCD3
NUDT1 NUDT16L1 NUDT19 NUDT21 NUDT3 NUDT5 NUDT6 NUDT9 NUFIP1 NUFIP2 NUP107 NUP133 NUP153 NUP155 NUP160 NUP188 NUP214 NUP35 NUP37 NUP50 NUP54 NUP58 NUP85 NUP88 NUP93
NUP98 NUSAP1 NUTF2 NUTM1 NVL NWD1 NXF1 NXPH4 NXT2 OCIAD1 ODAD1 ODAD4 ODC1 OFD1 OGDH OGFOD1 OGFOD2 OGG1 OGT OIP5 OLA1 OMA1 ORAI3 ORC1 ORC2
ORC3 ORC5 ORC6 ORMDL2 OSBPL1A OSCAR OSGEP OTUB1 OTUD6B OXNAD1 P2RX3 P4HA1 P4HB PA2G4 PABPC1 PABPC4 PABPN1 PAFAH1B2 PAICS PAIP2B PALB2 PALS2 PAN2 PAN3 PANK2
PARK7 PARL PARN PARP1 PARP11 PARP14 PARP2 PARS2 PASK PATZ1 PAXIP1 PBK PCBP1 PCBP4 PCCB PCDH10 PCF11 PCGF2 PCGF3 PCID2 PCK2 PCM1 PCNA PCNP PCNT
PCOLCE PCOLCE2 PDCD11 PDCD2L PDCD5 PDCD6 PDE4A PDE8A PDGFA PDIA4 PDIA5 PDIA6 PDK1 PDLIM1 PDP1 PDSS1 PDZD4 PECR PEF1 PELP1 PER1 PES1 PEX1 PEX12 PEX19
PFDN2 PFKFB2 PFKFB3 PFKP PFN1 PGAM1 PGAM5 PGD PGK1 PGM2L1 PGPEP1 PGRMC1 PHAX PHB1 PHB2 PHC1 PHF12 PHF20 PHF23 PHF5A PHF7 PHGDH PHKG2 PHLDA2 PHOX2A
PHPT1 PHTF2 PHYKPL PIAS4 PICALM PIDD1 PIGB PIGL PIGM PIGV PIGW PIGY PIH1D1 PIK3IP1 PIK3R2 PIM1 PIM3 PIP4K2B PIP4P1 PIP5K1A PITPNB PITX1 PITX2 PKM PKP4
PLA2G15 PLA2G6 PLAA PLAGL2 PLCB3 PLEC PLEKHA4 PLEKHF2 PLEKHJ1 PLK1 PLLP PLOD3 PLP2 PLPBP PLSCR3 PM20D2 PMF1 PMM2 PMS2 PNKD PNN PNO1 PNPLA6 PNPT1 PNRC2
PODXL POFUT4 POGLUT1 POGLUT2 POGLUT3 POGZ POLA1 POLA2 POLD1 POLD2 POLD3 POLDIP2 POLE POLE4 POLG POLG2 POLI POLR1A POLR1D POLR1E POLR1F POLR1G POLR2A POLR2B POLR2D
POLR2E POLR2H POLR2I POLR3A POLR3B POLR3D POLR3E POLR3G POLR3H POMP POMT1 POMT2 POP5 POP7 POU2F1 POU4F2 POU5F1 PPA1 PPA2 PPAN PPARGC1B PPCS PPHLN1 PPIA PPID
PPIE PPIF PPIL1 PPIL3 PPIL4 PPIP5K2 PPM1A PPM1B PPM1D PPM1G PPM1K PPP1CA PPP1CB PPP1R10 PPP1R13L PPP1R14A PPP1R14B PPP1R15B PPP1R16A PPP1R16B PPP1R21 PPP1R7 PPP1R8 PPP2R1A PPP2R2A
PPP2R2D PPP2R3C PPP3CB PPP4C PPP4R3A PPP4R3B PPP5C PPP6C PPP6R1 PPP6R3 PPRC1 PRCC PRCP PRDM1 PRDM16 PRDM4 PRDM5 PRDX1 PRDX2 PRDX6 PRELID1 PRELID3B PRIM2 PRKAR2A PRKCD
PRKCSH PRKDC PRLHR PRMT1 PRMT3 PRMT5 PRMT7 PRMT8 PRODH PROX1 PRPF19 PRPF3 PRPF31 PRPF38B PRPF4 PRPF40A PRPF8 PRPS1 PRR11 PRRC2A PRRG4 PRSS36 PRSS8 PSEN1 PSENEN
PSMA1 PSMA2 PSMA3 PSMA6 PSMA7 PSMB1 PSMB10 PSMB3 PSMB4 PSMB7 PSMC2 PSMC3IP PSMC5 PSMD14 PSMD3 PSMD5 PSMD7 PSME3 PSMG1 PSPC1 PSPH PSRC1 PSTK PTBP1 PTBP2
PTCD2 PTCD3 PTCH1 PTCRA PTDSS2 PTEN PTGER4 PTGES2 PTGES3 PTK7 PTMA PTP4A1 PTPN12 PTPN2 PTPRK PTRH2 PUM1 PUM2 PURB PUS1 PUS3 PWP1 PWP2 PXT1 PYCR1
PYCR2 PYM1 QDPR QRICH1 QSOX2 QTGAL QTRT1 QTRT2 R3HDM1 RAB10 RAB13 RAB27A RAB28 RAB2A RAB30 RAB31 RAB34 RAB35 RAB4A RAB8A RAB9A RABEP1 RABEPK RABGAP1 RABGGTA
RABGGTB RABIF RABL3 RAC3 RACGAP1 RACK1 RAD1 RAD23A RAD23B RAD50 RAD51 RAD51AP1 RAD51C RAD52 RAD9A RAD9B RAE1 RAF1 RAI14 RALA RALGDS RAN RANBP1 RANBP2 RANBP3
RANGAP1 RAP2B RAP2C RASA3 RASGRP2 RASL10A RASL11B RASSF3 RAVER1 RBBP4 RBBP6 RBBP7 RBL1 RBM26 RBM28 RBM3 RBM34 RBM38 RBM39 RBM4 RBM5 RBM7 RBM8A RBMX RBPMS
RBX1 RC3H1 RCBTB1 RCC1 RCC1L RCC2 RCCD1 RCE1 RCL1 RCOR2 RDH10 RDH11 RDH13 RDM1 RDX RECQL REEP3 RENBP RER1 RERG REST REV1 REXO2 RFC1 RFX1
RFX3 RFX7 RGS19 RGS2 RGS20 RGS9BP RHBDD3 RHBDF2 RHD RHEB RHEBL1 RHOB RHOBTB2 RHOF RHOG RIBC1 RIC8B RIF1 RING1 RIOK1 RIOK2 RIOK3 RIOX2 RLBP1 RLIM
RMND1 RMND5B RNASEH1 RNASEH2A RNASEH2B RND2 RND3 RNF10 RNF125 RNF13 RNF135 RNF138 RNF145 RNF151 RNF167 RNF185 RNF2 RNF207 RNF208 RNF25 RNF32 RNF4 RNF40 RNF41 RNF6
RNH1 RNMT RNPC3 RNPS1 RPA1 RPA2 RPAP1 RPF1 RPF2 RPGRIP1 RPL10 RPL10A RPL11 RPL12 RPL13 RPL13A RPL14 RPL15 RPL17 RPL18 RPL18A RPL19 RPL21 RPL22 RPL22L1
RPL23 RPL23A RPL24 RPL26 RPL27 RPL27A RPL28 RPL29 RPL3 RPL30 RPL31 RPL32 RPL34 RPL35 RPL35A RPL36 RPL36A RPL36AL RPL37 RPL37A RPL38 RPL39 RPL4 RPL41 RPL5
RPL6 RPL7 RPL7A RPL7L1 RPL8 RPL9 RPLP1 RPLP2 RPN1 RPP14 RPP25 RPP38 RPP40 RPS10 RPS11 RPS12 RPS13 RPS14 RPS15 RPS15A RPS16 RPS17 RPS18 RPS19 RPS2
RPS20 RPS21 RPS23 RPS24 RPS25 RPS26 RPS27 RPS27A RPS27L RPS28 RPS29 RPS3 RPS3A RPS4X RPS5 RPS6 RPS6KA1 RPS7 RPS8 RPS9 RPSA RPUSD2 RPUSD4 RRAGA RRAGB
RRAGC RRM1 RRM2 RRP12 RRP15 RRP1B RRP9 RRS1 RSAD1 RSBN1 RSL1D1 RSPH1 RSPRY1 RSRC2 RSU1 RTEL1 RTN4 RTN4IP1 RTN4RL1 RTN4RL2 RUFY1 RUSC2 RUVBL1 RUVBL2 RWDD4
RYBP S1PR2 SAA3P SAE1 SAFB2 SALL1 SALL4 SAP18 SAR1B SARS1 SART1 SART3 SASS6 SBDS SCAF11 SCAMP4 SCAND1 SCNM1 SCRIB SCUBE3 SCYL3 SDAD1 SDF2L1 SDHD SEC11A
SEC11C SEC13 SEC23A SEC23IP SEC24A SEC24C SEC61A1 SEC61B SEC62 SEH1L SEMA6A SENP1 SENP3 SENP8 SEPHS1 SEPHS2 SERBP1 SERINC1 SESN2 SET SETD4 SETD5 SF3A1 SF3A2 SF3B1
SF3B3 SF3B4 SFI1 SFPQ SFSWAP SFXN1 SFXN2 SFXN5 SGF29 SGK1 SGO1 SGPP1 SGTA SH2B3 SH3BP4 SH3BP5L SHARPIN SHC1 SHKBP1 SHMT1 SHMT2 SHPK SHQ1 SHROOM3 SIGMAR1
SIK2 SIL1 SIN3A SINHCAF SIRT7 SIVA1 SIX1 SKIC8 SKOR1 SLBP SLC10A7 SLC12A4 SLC12A6 SLC12A7 SLC12A8 SLC12A9 SLC16A1 SLC16A3 SLC16A6 SLC19A1 SLC19A2 SLC1A4 SLC1A5 SLC20A1 SLC23A2
SLC25A10 SLC25A11 SLC25A13 SLC25A22 SLC25A23 SLC25A26 SLC25A28 SLC25A32 SLC25A33 SLC25A36 SLC25A39 SLC25A40 SLC25A5 SLC25A51 SLC26A6 SLC29A1 SLC29A2 SLC2A3 SLC30A5 SLC30A6 SLC30A7 SLC35B4 SLC35C1 SLC35E1 SLC35E4
SLC35F2 SLC35G1 SLC35H1 SLC38A2 SLC38A4 SLC39A1 SLC39A10 SLC39A13 SLC39A14 SLC39A7 SLC3A2 SLC41A1 SLC43A2 SLC49A4 SLC4A1AP SLC5A3 SLC5A5 SLC66A2 SLC6A15 SLC6A6 SLC6A9 SLC71A1 SLC7A1 SLC7A3 SLC7A5
SLC7A6 SLC7A6OS SLC7A7 SLC9A5 SLC9A8 SLC9B1 SLCO5A1 SLTM SLX1B SMAD3 SMAD6 SMAD7 SMARCAD1 SMARCC1 SMARCD1 SMARCD2 SMARCE1 SMC1A SMC2 SMC4 SMCR8 SMG5 SMG7 SMN1 SMNDC1
SMPD3 SMPDL3B SMS SMTNL2 SMYD1 SMYD2 SMYD3 SMYD5 SNAPC5 SNAPIN SND1 SNRNP200 SNRNP70 SNRPA SNRPA1 SNRPB SNRPD2 SNRPD3 SNRPE SNRPG SNTB2 SNU13 SNX11 SNX12 SNX13
SNX5 SOAT1 SOCS2 SOCS3 SOCS4 SOCS6 SOD1 SOD2 SON SOS1 SOX12 SOX18 SOX2 SP1 SPAG16 SPAG4 SPAG7 SPCS2 SPHK2 SPINT2 SPNS1 SPOP SPRED1 SPRY2 SPRYD4
SPSB2 SQLE SRD5A1 SRD5A3 SREBF1 SRFBP1 SRGAP2 SRM SRP19 SRPRA SRPRB SRRM1 SRRT SRSF1 SRSF10 SRSF11 SRSF2 SRSF3 SRSF6 SRSF7 SS18 SSB SSBP1 SSBP3 SSBP4
SSR1 SSR2 SSR4 SSRP1 SSU72 ST13 ST6GAL1 ST6GALNAC2 ST7L STAC2 STAG1 STAM2 STAMBPL1 STARD7 STAT3 STC2 STK10 STK11IP STK4 STK40 STMN1 STMN2 STMN3 STOML2 STRAP
STRN3 STRN4 STT3A STT3B STX12 STX16 STYX STYXL2 SUB1 SUCLG1 SUCLG2 SUGP1 SUGT1 SULF2 SUMF2 SUMO1 SUMO2 SUMO3 SUPT16H SUPT3H SUPT4H1 SUPV3L1 SURF1 SURF2 SURF6
SUV39H1 SUV39H2 SUZ12 SWAP70 SYF2 SYNCRIP SYNGR1 SYNGR2 SYNJ2 SYNPO2L SYVN1 TACC1 TACO1 TADA2A TADA3 TAF10 TAF13 TAF15 TAF1C TAF1D TAF5L TAF6L TAF8 TAGLN2 TANGO6
TARBP2 TARDBP TARS1 TARS2 TAS1R1 TBC1D17 TBC1D2 TBC1D24 TBC1D7 TBCC TBCCD1 TBKBP1 TBL1X TBL1XR1 TBL2 TBP TBX3 TCAM1P TCEA1 TCEA2 TCEAL8 TCERG1 TCF4 TCF7L2 TCOF1
TCP1 TCP11L2 TDH TDP1 TDRD1 TDRD3 TECR TELO2 TENM4 TENT4A TERB1 TERF1 TERF2 TERF2IP TERT TESK2 TEX264 TFB1M TFB2M TFDP1 TFPT TFRC TGDS TGIF1 TGIF2
TGS1 THAP1 THAP11 THAP12 THAP2 THAP7 THAP8 THBS3 THG1L THNSL1 THOP1 THRAP3 THTPA THUMPD1 THUMPD3 TIAL1 TIMM10 TIMM10B TIMM13 TIMM17A TIMM23 TIMM44 TIMM50 TIMM8B TIMM9
TIPARP TIPIN TKFC TKT TLCD1 TLE1 TLE3 TLK1 TLNRD1 TLX3 TM7SF3 TM9SF2 TMBIM4 TMC6 TMC8 TMCO1 TMED1 TMED10 TMED2 TMED5 TMED9 TMEFF1 TMEM107 TMEM109 TMEM11
TMEM125 TMEM126A TMEM132E TMEM138 TMEM160 TMEM161B TMEM165 TMEM167A TMEM17 TMEM18 TMEM183A TMEM186 TMEM33 TMEM39A TMEM39B TMEM41B TMEM42 TMEM50A TMEM60 TMEM64 TMEM67 TMEM69 TMEM79 TMEM80 TMEM9
TMEM97 TMPO TNFAIP1 TNFRSF10B TNFRSF12A TNFRSF9 TNPO1 TNPO2 TNPO3 TOB1 TOB2 TOE1 TOMM20 TOMM34 TOMM40 TOMM40L TOMM7 TOMM70 TOP1MT TOP2A TOP3A TOP3B TOPBP1 TOPORS TOR1AIP1
TOR1AIP2 TOR1B TOR3A TP53 TPD52 TPD52L2 TPGS1 TPI1 TPM3 TPM4 TPP2 TPPP TPR TPRA1 TPT1 TRA2A TRA2B TRAF1 TRAF4 TRAM1 TRAP1 TRAPPC4 TRAPPC5 TRAPPC6B TRH
TRIB1 TRIB2 TRIM23 TRIM25 TRIM27 TRIM28 TRIM32 TRIM33 TRIM35 TRIM37 TRIM39 TRIM46 TRIM59 TRIM8 TRIP10 TRIP13 TRIT1 TRMT1 TRMT10A TRMT11 TRMT2A TRNT1 TRPM4 TRPM7 TRPS1
TRUB2 TSC22D1 TSC22D3 TSEN34 TSFM TSKU TSLIG1 TSPAN31 TSPAN32 TSPAN4 TSPAN5 TSR1 TSR2 TSSC4 TSSK6 TTC23 TTC27 TTC32 TTC33 TTC4 TTC5 TTF1 TTF2 TTK TTLL4
TUBA1B TUBA4A TUBB2B TUBB4B TUBGCP2 TUBGCP5 TUFM TVP23B TWNK TXLNA TXNDC12 TXNDC17 TXNDC5 TXNDC9 TXNL1 TXNL4A TYW1 TYW2 TYW3 U2AF1 U2AF1L4 U2AF2 UAP1L1 UBA1 UBA2
UBA52 UBAP2 UBAP2L UBB UBE2B UBE2C UBE2D3 UBE2F UBE2G1 UBE2G2 UBE2I UBE2J2 UBE2K UBE2L3 UBE2N UBE2Q1 UBE2Q2 UBE2S UBE2V1 UBE2V2 UBE3A UBE3C UBE4B UBFD1 UBIAD1
UBL4A UBL5 UBQLN4 UBTF UBXN8 UCHL1 UCHL5 UCK2 UCP2 UFC1 UFM1 UHRF1 UHRF2 ULK1 UMPS UNC119B UNC45B UNC50 UNG UNK UNKL UPP1 UQCRB UQCRQ URM1
UROD USF1 USF2 USP1 USP10 USP14 USP15 USP16 USP21 USP22 USP28 USP44 USP45 USP5 USP53 USPL1 UTF1 UTP14A UTP18 UTP3 UTP4 UTP6 UVRAG VAC14 VAMP3
VAMP4 VAPA VARS1 VASP VAT1 VDAC1 VDAC2 VDAC3 VEGFA VGLL2 VKORC1 VKORC1L1 VMA22 VPS11 VPS26B VPS26C VPS36 VPS50 VPS52 VPS72 WAPL WARS1 WARS2 WASF2 WBP11
WDFY1 WDHD1 WDR12 WDR18 WDR3 WDR36 WDR4 WDR45B WDR46 WDR5 WDR74 WDR75 WDR77 WEE1 WIPF2 WIPI2 WNK1 WNT5A WRAP53 WSB2 WTAP WWP2 XAB2 XBP1 XKR9
XPNPEP3 XPO1 XPO4 XPO5 XPO7 XRCC3 XRCC4 XRCC5 XRCC6 XRN2 YAP1 YARS1 YARS2 YBX1 YBX3 YJU2 YME1L1 YOD1 YPEL3 YPEL4 YRDC YTHDF1 YTHDF2 YWHAE YWHAG
YWHAH YWHAQ YWHAZ YY1 ZBED4 ZBTB1 ZBTB26 ZBTB37 ZBTB40 ZBTB41 ZBTB45 ZBTB5 ZBTB6 ZBTB7B ZC3H10 ZC3H11A ZC3H7A ZC3H8 ZC3HC1 ZCCHC10 ZCCHC7 ZCCHC8 ZCRB1 ZCWPW1 ZDHHC12
ZDHHC15 ZDHHC16 ZDHHC17 ZDHHC24 ZDHHC3 ZDHHC4 ZDHHC5 ZDHHC6 ZDHHC8 ZEB2 ZFC3H1 ZFP1 ZFP2 ZFP36L1 ZFP36L2 ZFP42 ZFP62 ZFP64 ZFP91 ZFX ZGPAT ZHX2 ZIC3 ZKSCAN1 ZMAT3
ZMAT5 ZMPSTE24 ZMYM2 ZMYM6 ZMYND12 ZMYND19 ZMYND8 ZNF106 ZNF638 ZNF830 ZNHIT1 ZNRD2 ZNRF2 ZPBP ZRANB2 ZRANB3 ZSCAN10 ZSCAN22 ZSWIM1 ZSWIM3 ZWILCH ZWINT

Experiment (factor, PMID, method, cell type, species): MYC 19030024 CHIPCHIP MESC MOUSE
